Organism: Danio rerio
Source: Gene Ontology annotations
Aspect: biological process
Evidence codes: IBA biological aspect of ancestor

Genes annotated directly (1):
- chrnb4 (cholinergic receptor nicotinic beta 4 subunit): involved in, IBA

GO term: synaptic transmission involved in micturition
The process of communication from a neuron to a smooth muscle in the bladder that contributes to the expulsion of urine from the body.
Identifier: GO:0060084
Parent terms: is a neuromuscular synaptic transmission; part of micturition
